# GOBP_RESPONSE_TO_INTERLEUKIN_6

Organism: Mus musculus
Source: MSigDB 2026.2.Mm, GO biological process

response to interleukin-6

Members (45):
Actg2, C1qtnf4, Camp, Ccl2, Cebpa, Cfl1, Chi3l1, Cited1, Ctr9, Entpd2, Fer, Foxa2, Gab1, Gfi1, Il6, Il6ra, Il6st, Jak1, Lcn2, Mir155, Mir21a, Myb, Nfkb1, Pck1, Phb1,
Pid1, Pik3c3, Ptgis, Ptpn2, Ptprt, Rela, Ripk1, Sbno2, Selp, Smad4, Socs3, Spi1, Src, St18, St3gal6, Stat3, Stat4, Traf7, Tut4, Yap1

Exact source: GO:0070741
